muscle cell proliferation
Macaca mulatta, Gene Ontology annotations

The expansion of a muscle cell population by cell division.

Identifier: GO:0033002
Synonyms: myocyte proliferation
Parent terms: is a cell population proliferation
Child terms with annotated genes: striated muscle cell proliferation (5); smooth muscle cell proliferation (3)
Aspect: biological process
Evidence codes: IEA electronic annotation

Genes annotated directly (1):
- MEGF10 (multiple EGF like domains 10): involved in, IEA

Further genes annotated to more specific terms (7):
- TGFB2 (transforming growth factor beta 2)
- DIPK2A (divergent protein kinase domain 2A)
- NAA35 (N-alpha-acetyltransferase 35, NatC auxiliary subunit)
- NOTCH1 (notch receptor 1)
- CCN3 (cellular communication network factor 3)
- BMP10 (bone morphogenetic protein 10)
- DDIT3 (DNA damage inducible transcript 3)
